# Sec31a

Organism: Mus musculus
Source: miEAA, miRTarBase mature

microRNAs (2):
- mmu-miR-181a-5p
- mmu-miR-9-5p
